Organism: Homo sapiens
Source: DisGeNET, all sources
Class: Pathologic Function

Score 0.1 to 0.3 (34):
- ATP6AP1 (ATPase H+ transporting accessory protein 1)
- CHAT (choline O-acetyltransferase)
- CHRNE (cholinergic receptor nicotinic epsilon subunit)
- GCK (glucokinase)
- GFPT1 (glutamine--fructose-6-phosphate transaminase 1)
- GH1 (growth hormone 1)
- CBLIF (cobalamin binding intrinsic factor)
- GJB2 (gap junction protein beta 2)
- IL10 (interleukin 10)
- INS (insulin)
- PDX1 (pancreatic and duodenal homeobox 1)
- KCNJ11 (potassium inwardly rectifying channel subfamily J member 11)
- CIITA (class II major histocompatibility complex transactivator)
- MPO (myeloperoxidase)
- MPV17 (mitochondrial inner membrane protein MPV17)
- MPZ (myelin protein zero)
- NFKBIL1 (NFKB inhibitor like 1)
- PIK3R1 (phosphoinositide-3-kinase regulatory subunit 1)
- PMP22 (peripheral myelin protein 22)
- RMRP (RNA component of mitochondrial RNA processing endoribonuclease)
- SLC22A4 (solute carrier family 22 member 4)
- ABCC8 (ATP binding cassette subfamily C member 8)
- TLR2 (toll like receptor 2)
- SLC35A2 (solute carrier family 35 member A2)
- COLQ (collagen like tail subunit of asymmetric acetylcholinesterase)
- SKIC3 (SKI3 subunit of superkiller complex)
- IKZF1 (IKAROS family zinc finger 1)
- RAI1 (retinoic acid induced 1)
- PADI4 (peptidyl arginine deiminase 4)
- PTPN22 (protein tyrosine phosphatase non-receptor type 22)
- CD244 (CD244 molecule)
- CEP126 (centrosomal protein 126)
- CPLANE1 (ciliogenesis and planar polarity effector complex subunit 1)
- DOK7 (docking protein 7)

Disease: Abnormality of the immune system
UMLS: C4021753
